Organism: Gallus gallus
Source: Gene Ontology annotations
Aspect: biological process
Evidence codes: IEA electronic annotation

Genes annotated directly (2):
- IRX1 (iroquois homeobox 1): involved in, IEA
- IRX2 (iroquois homeobox 2): involved in, IEA

GO term: proximal/distal pattern formation involved in metanephric nephron development
The regionalization process in which specific areas of cell differentiation are determined along a proximal/distal axis of a nephron in the metanephros. The proximal/distal axis is defined by a line that runs from the center of the kidney (proximal end) outward (distal end).
Identifier: GO:0072272
Synonyms: proximal-distal pattern formation involved in metanephric nephron development; proximal/distal metanephric nephron patterning
Parent terms: is a proximal/distal pattern formation involved in nephron development; is a pattern specification involved in metanephros development; part of metanephric nephron development
